JHH-4
Homo sapiens, Harmonizome dataset COSMIC Cell Line Gene Mutation Profiles

cell line derived from liver (Cancer Cell Line Encyclopedia)

Set type: cell line
Association: gene-cell line associations by mutation of gene in cell line
Measurement: gene mutation by data aggregation

Genes (554):
SIPA1L3, DNAH3, FLG, ADAM7, ZNF181, RASGRF1, TJP2, NOL9, PLXNB1, FAM169BP, CD84, NCAN, GABRR3, LRIT1, CELF4, SMO, SPATA31D4, MAP1A, RABGAP1, PHF1, DBX2, RFWD3, COPS3, MYLK3, PARP10,
TRIB3, AR, CXCR2, FAM3D, LRFN1, ZFPM2, CELSR2, FN1, PCDHAC1, WWOX, ZBTB45, ADARB2, SHISA2, INSL5, PIP5K1C, DOCK7, RMND5A, DDB1, MUC16, MFSD1, ODF2L, ERVW-1, CCDC144A, KCTD21, RNF103,
SPHKAP, DSG3, HIF3A, SLC38A4, OCA2, WDR77, TRPM4, RPS6KC1, BRAP, RTTN, RASSF5, ERCC6L, UNK, UBAP2L, EMILIN3, SPHK1, GREB1, CAND2, ANKRD50, USP43, OGDH, ZNF165, SLC12A6, CLASP1, SEPHS1,
IL17RA, WDR74, DDX11, RRP15, KANK1, SCN5A, UNC80, ZNF335, KIAA0825, FARP2, TGFB1I1, POTED, SPINK14, ACVR2A, HEPACAM, CD300C, CRYBG1, PKHD1, STK31, USP40, SORCS1, DENND1B, ABCC2, CLEC4D, HRNR,
KCTD8, H2BC3, CTNNAL1, ZNF207, CDH11, MRPS35, MEX3D, RBM19, NIPSNAP2, IFT70A, ANAPC5, RXYLT1, SCUBE2, EPC2, E2F8, TBC1D3, GBF1, CPAP, MRPL30, WFS1, PIGQ, OR1D5, IGSF9B, CENPB, PAK5,
OR7A17, POGZ, EHD3, LAMA3, LAMA1, CD200R1, BAP1, GRTP1, ZNF251, FAM120B, CNTNAP3, COL26A1, SCN10A, ST8SIA1, ADGRL1, SMG1, SLC2A14, OTOA, IRAK2, AHNAK2, UNC13D, UBTD2, DNAH1, DSCAM, ABCA4,
LHCGR, EIF3A, ZFC3H1, EXOC1, AKAP1, DNAH2, NAV3, SF3B3, SLC8A3, SLC17A7, GPR32, KRT9, NEO1, DCAF13, GCN1, B4GALNT1, CHAMP1, FMN1, OTOP3, EPHB1, MAST4, PSMD8, CPED1, SLC26A8, MUC19,
RABGAP1L, PRAM1, AKR1C4, HUNK, TTC28, PEAR1, MKI67, TNKS, C9, DHX35, TM6SF2, KIR3DL1, OR2A14, SERINC1, SRCAP, NGRN, WDR87, BAALC, BOC, PNMA8A, UBXN11, RALGAPA2, FICD, HTR3D, PKD1L2,
PCBP3, MAPK8, AZIN1, MYO3A, PCDHGB2, SETD1A, KCNG2, ECD, AXIN1, KLK3, OBSCN, AADACL2, GLB1L, PLEKHN1, HTT, AGGF1, KIF21A, GRM7, TTC7A, SLC6A15, NIF3L1, CPSF6, NAGLU, FOCAD, LAMC3,
SFTPA1, MTCL1, HEMK2, SVIL, GABRB2, FCAR, ADGRA3, COL22A1, TCHH, UEVLD, NLRP14, NPR2, SMG6, KRT86, TUT4, SYMPK, AGAP3, IDH3A, FAM47A, CPTP, SLC7A6, DOCK1, TSC2, LRRFIP2, PHRF1,
FOXI2, ZNF813, POLD1, PPL, OR4C13, PRSS22, STOX1, TENM4, TCTN2, FPGT, KBTBD8, EP300, FNBP1, SLC37A2, XRCC5, ZBTB17, UBE2S, SLC20A2, EVPL, HSPG2, LILRB5, FBLIM1, CGB1, SGSM3, HTR7,
MCHR2, VTI1A, ITIH4, MUC1, TGFBR2, NACAD, SSBP4, NES, ADAMTS14, PHB2, FRG2C, ABCC3, ELAVL1, OR8B3, MZF1, HDAC6, OTOL1, CHD7, NYAP2, ADAMTS20, BPIFA1, THSD7A, ABCC6, KCNK10, DDN,
CDHR3, NAV2, CCDC62, ARID2, RAD18, MATR3, SLCO1B3, KRTAP4-16, FILIP1, CCKBR, DEPDC5, SAXO1, CDH10, ATXN1, NCOR1, NOD2, FCN1, PARP4, YTHDC1, OR5H14, SH3BP2, ADGB, TNFRSF21, TUBGCP6, CKMT2,
BUB1B, MTRF1, SYCP1, CDK11A, GRIP1, PPP6R3, RPN1, VIPR2, CACNA1H, CFAP65, CHTF18, MTSS2, USP16, SPACA3, STK32C, MTMR3, FANCB, ZNF560, TMEM225, GCNT7, IL2RB, ADAT3, HLTF, CNTNAP5, THBS1,
SFMBT2, ZNF845, RHBDL3, MPHOSPH10, SSH1, OR6B3, NGLY1, KCTD19, RAD51D, PAOX, TTLL11, PLAGL2, FLNB, PDE6A, UNC13C, ZBTB3, ZNF708, TMPRSS13, LPIN1, SIGLEC9, RETSAT, MYBPC3, HYDIN, NRDC, ZNF608,
TEAD3, KPRP, HLA-C, DNAI3, ACSL5, PLCD4, PRC1, WFIKKN1, ANKRD30A, CCDC15, CPNE9, ZSCAN18, ADGRV1, EPS8L1, BRINP2, CLCNKB, AMBRA1, ARHGAP21, KIAA1671, MYOC, CACNA1C, HCRTR2, DRC11, OR13F1, PCDH15,
FAM131A, DUOX2, TF, PARM1, ZC3H12D, LAIR2, AFF4, GZF1, CRTC2, DAO, ATP10B, CDK11B, NCAPH, SLC68A1, OR2L13, FHAD1, PDIA3, EP400, ZNF354B, CNTN2, DOP1A, NPAT, ARHGEF3, TRIM24, CPNE3,
GNB1L, HNMT, ZNF208, FBXO38, HMCN1, PLD1, IFI27L1, CRYBA2, NFATC1, CROCC, TP53, CKB, TTN, CD53, USP39, DVL1, MIA3, MEAK7, ANKRD13D, LANCL1, RRAGD, TRIP12, MAP4, FRAS1, ATXN7L2,
FASN, PRB4, OR52J3, NFKBIZ, EPHA3, XRN2, CYP2A7, SLC71A2, KNG1, ALDOB, ABHD14A, SPEN, CYB5R1, SYCN, ZNF792, BSCL2, SIDT2, ODC1, MAPK8IP3, TMEM182, HLA-DQB1, DLL4, PIWIL3, TRIM2, BMS1,
WDSUB1, ARAP1, SPATA31D1, IGSF3, CEP170, ABCA10, NALCN, OTOGL, ZNF334, ABCB6, CMTR1, FOLR3, MAP4K3, ZNF292, MARCHF3, GATAD2B, ADGRB2, EPPK1, SQSTM1, APP, FRY, KRT32, CYP4F22, ZNF534, KDM2A,
OR10W1, SEC16B, ZDBF2, VIM, ACACA, SLAMF9, PXYLP1, RSPH14, PIK3R2, TNFSF18, MYT1L, KRT85, PRSS35, NDUFS3, KLHL20, GPRIN3, KMT2E, PLEKHB1, ASAP2, MOV10L1, RANBP2, POTEC, ZNF160, SLC3A2, STAG3,
DDX12P, CCDC17, NCF4, KLHL22, EML3, HPS3, OR2AG1, PREP, SIGLEC6, FGFR1OP2, LCORL, GPBAR1, CLUH, RYR3, GGTLC1, BPNT1, MYO18A, DPP6, INO80B, GPATCH1, GRXCR2, CHD6, EXOC3L1, WDR7, ATAD5,
UNC79, AMER2, PC, NMNAT2
